Transcription factor: Rcor2 (REST corepressor 2)
Species: Mus musculus
Database: TransmiR v3, ChIP-seq

Level 1: binding at a predicted promoter (90):
- mmu-let-7i
- mmu-mir-101c
- mmu-mir-12196
- mmu-mir-12197
- mmu-mir-12206
- mmu-mir-137
- mmu-mir-142b
- mmu-mir-144
- mmu-mir-146b
- mmu-mir-151
- mmu-mir-188
- mmu-mir-190b
- mmu-mir-1933
- mmu-mir-1942
- mmu-mir-1946b
- mmu-mir-1955
- mmu-mir-1962
- mmu-mir-1964
- mmu-mir-1968
- mmu-mir-22
- mmu-mir-3060
- mmu-mir-3103
- mmu-mir-3109
- mmu-mir-33
- mmu-mir-3473e
- mmu-mir-350
- mmu-mir-3572
- mmu-mir-362
- mmu-mir-378a
- mmu-mir-451a
- mmu-mir-500
- mmu-mir-501
- mmu-mir-5103
- mmu-mir-5119
- mmu-mir-5124a
- mmu-mir-5135
- mmu-mir-532
- mmu-mir-5620
- mmu-mir-5625
- mmu-mir-6236
- mmu-mir-6244
- mmu-mir-6347
- mmu-mir-6374
- mmu-mir-6390
- mmu-mir-6397
- mmu-mir-6399
- mmu-mir-6407
- mmu-mir-6409
- mmu-mir-652
- mmu-mir-6546
- mmu-mir-677
- mmu-mir-688
- mmu-mir-6912
- mmu-mir-6921
- mmu-mir-6922
- mmu-mir-6928
- mmu-mir-6939
- mmu-mir-6951
- mmu-mir-6961
- mmu-mir-6962
- mmu-mir-6974
- mmu-mir-6980
- mmu-mir-6981
- mmu-mir-6999
- mmu-mir-7001
- mmu-mir-7006
- mmu-mir-7008
- mmu-mir-7011
- mmu-mir-7012
- mmu-mir-7016
- mmu-mir-7021
- mmu-mir-7023
- mmu-mir-7028
- mmu-mir-7031
- mmu-mir-7050
- mmu-mir-7063
- mmu-mir-7077
- mmu-mir-7078
- mmu-mir-7115
- mmu-mir-7227
- mmu-mir-7647
- mmu-mir-7651
- mmu-mir-7663
- mmu-mir-7677
- mmu-mir-7679
- mmu-mir-7687
- mmu-mir-7b
- mmu-mir-8106
- mmu-mir-8112
- mmu-mir-92b

Level 2: binding at a promoter supported by high-throughput data (33):
mmu-mir-107 mmu-mir-186 mmu-mir-1966 mmu-mir-21a mmu-mir-223 mmu-mir-26b mmu-mir-3068 mmu-mir-3091 mmu-mir-423 mmu-mir-486a mmu-mir-5100 mmu-mir-5122 mmu-mir-686 mmu-mir-6898 mmu-mir-6905 mmu-mir-6907 mmu-mir-6913 mmu-mir-6929 mmu-mir-6958 mmu-mir-6966 mmu-mir-6967-1 mmu-mir-697 mmu-mir-6984 mmu-mir-6998 mmu-mir-7024
mmu-mir-7037 mmu-mir-7049 mmu-mir-7059 mmu-mir-7069 mmu-mir-707 mmu-mir-7081 mmu-mir-7084 mmu-mir-7676-2
